steryl deacetylase activity
Saccharomyces cerevisiae S288C, Gene Ontology annotations

Catalysis of the hydrolysis of an acetyl group or groups from an acetylated sterol.

Identifier: GO:0034084
Synonyms: sterol deacetylase activity; steryl acetyl hydrolase activity
Parent terms: is a hydrolase activity; is a deacetylase activity
Aspect: molecular function
Evidence codes: IDA direct assay; IMP mutant phenotype

Genes annotated directly (1):
- SAY1 (steryl deacetylase): enables, IDA PMID:18034159; IMP PMID:18034159
